# Malan syndrome

Organism: Homo sapiens
Source: Rat Genome Database disease ontology annotations
Evidence codes: IAGP association of genotype and phenotype; ISS sequence or structural similarity

A bone development disease that is characterized by overgrowth, advanced bone age, macrocephaly, and dysmorphic facial features and that has material basis in heterozygous mutation in the NFIX gene on chromosome 19p13.13.

Genes annotated directly (1):
- NFIX (nuclear factor I X): IAGP from ClinVar; IAGP from OMIM; IAGP from ClinVar PMID:16199547; 12 more

Identifier: DOID:0112102
Synonyms: Malan overgrowth syndrome; MALNS; SOTOS2; Sotos syndrome 2
Parent terms: is a autosomal dominant disease; is a bone development disease
